Organism: Homo sapiens
Source: ChEA3 tissue library, lung
Content: genes co-expressed with the factor in samples of this tissue

Co-expressed genes (300):
DRC8 SLC25A53 CCDC148 AK9 CMC2 NQO2 SPAG16 VCF2 TTC16 LRTOMT A1BG CCDC66 ZNF571 EIF4E CCDC157 ZNF429 C18orf32 TRAPPC5 VNN3P FRG1HP CH17-472G23.2 ZPBP2 NME7 CSTPP1 GOLGA2P11
FAM182B ABHD12B ZNF19 FGGY AC017081.1 AC017081.3 C2orf81 SLC24A2 TAMM41 ZNF585A TTC29 LETM2 C8orf34 WHAMMP3 TPTEP1 CFAP107 AFG1L ZNF345 TEX9 IFT38 POLR1HASP ATP5MGL MCPH1 STPG1 RCHY1
AXDND1 OPRM1 FER1L5 METTL6 ZFAND2A FAM151B RP11-504P24.3 RP11-17M15.2 DUSP28 RP11-290L7.5 ZC3H6 SPEF2 EFHC1 SSUH2 AC004813.1 EFCAB6 WFDC11 QTMAN KIAA2012 SLC25A45 RP11-381O7.3 RP5-1063M23.3 C12orf76 TESPA1 THAP6
AL023875.1 DCDC1 TOGARAM2 NUDCD2 EPS15P1 EPPIN KCNJ14 ESCO1 TMPRSS12 TRAPPC3L EFCAB11 BET1 SYCP1 TPK1 KIF9 UFD1 BCO2 BSCL2 SULT1C5P WDR93 CEP43 KATNAL2 TPH2 AKR1B10P2 TPTE2P2
TECRL AMN1 SPATA33 ZNF273 CRYBB2P1 RP11-583F2.1 RP11-226E21.4 INSL6 ENPP6 MPLKIP POC1B PINLYP SCLT1 CHMP1B2P ALG11 YAF2 TUNAR CFAP221 SV2C PATE4 GRM7 UBE2D4 CFAP92 CCDC30 OR7E94P
LINC00680 CTC-281F24.3 MDH1B ACSM2A ACSBG1 SNX29P2 WHAMMP2 LY6G5C PDE6A RPL3L FAM47E ACYP2 RP3-454G6.2 C13orf42 GCSAML RP11-74M13.4 ZNF396 UQCR11 HTN3 FAM227A LYRM1 RP11-9J18.1 TSLIG1 TMEM67 FAM187A
RABGAP1L CEP162 RP11-402K9.1 PGBD2 PDCD6IPP2 RP11-308D16.2 SAR1B RPL23AP82 CAPS2 AC073333.1 ANKRD18DP C17orf75 ARMC8 ZNF665 PAIP2 RP11-465B22.3 COA1 CHP2 IGFL4 TANGO2 TTC33 STAG3L4 ZNF365 SIRT5 IGHVII-30-43
DPH6 KIF6 AP002962.1 ZFAND2B RP11-515E23.1 IFT25 CLLU1 CGRRF1 HLA-L MTHFD2L ALDH1L1 MYO15A LCN15 RP11-345J4.5 TMEM232 PIGB SFT2D1 RGSL1 KCNE1 NMI DYNAP GLA FAM221A RP1L1 FAM135B
BID PET100 RP1-76C18.1 CC2D2B SPATA6L HELB C9orf85 SLC22A25 ZNF383 SEC14L3 GYG2P1 ANKRD45 NWD1 DMBT1L1 SBSPON CYB5R4 ELOC NIBAN3 RP5-1000K24.2 LRRC34 TMEM192 WASHC3 STEAP1B MSRA KCNK6
CCDC127 STRC CPN2 CMSS1 GTF2IP7 ZNF529 SKP1 NDUFAF4 PIGP XKR9 ATP5F1AP10 CFAP69 WWOX STK33 ADH4 FAM204A DMAC2L AMZ2P1 COX14 RP11-646I6.3 BBOF1 CYP20A1 EYS EML6 NOX5
SERPINA10 ZNF250 TTC34 DRC7 BCAS4 NBDY PAAF1 SLC30A8 FAM153B RHEX VRTN CYP1A2 SLC38A6 GON7 OR11A1 SETMAR SMIM7 DAD1 HIBCH TAFA2 RP11-726G1.1 ABAT DNTTIP2 CCDC83 DNAL1
HUS1 ZNHIT3 MPC1 ARMC3 UTS2B RRN3P1 ANKRD20A3P RDH16 CCDC169 CCDC90B TMEM138 TBCK KCP RP11-307A17.2 MRPS18C ZNF675 KIR3DX1 CLEC18C MYCBPAP ERVK3-1 UTP11 SLC14A2 CNEP1R1 KLHL6 CETN2

Transcription factor: ZNF487 (zinc finger protein 487)
